Phenotype: Abnormal transferrin saturation
Species: Homo sapiens
Database: Human Phenotype Ontology gene annotations
Description: Any abnormality in the serum transferrin saturation, which is calculated by dividing the serum iron level by total iron-binding capacity.
Identifier: HP:0040135
Parent terms: is a Abnormality of iron homeostasis
Child terms with annotated genes: Elevated transferrin saturation (11); Decreased transferrin saturation (6)

Genes with this phenotype in their diseases (2):
- SLC30A10 (solute carrier family 30 member 10): Cirrhosis-dystonia-polycythemia-hypermanganesemia syndrome (ORPHA:309854, frequent)
- FTL (ferritin light chain): Genetic hyperferritinemia without iron overload (ORPHA:254704)

Genes in whose patients this phenotype was looked for and not seen (1):
- FTL : hereditary hyperferritinemia with congenital cataracts (OMIM:600886, 0/7)

Further genes annotated to more specific terms (14):
FTH1, PKLR, BMP6, WAS, SLC25A38, HAMP, TFR2, TMPRSS6, HFE, BCS1L, HJV, STEAP3, PIGA, SLC40A1
